MRC1
Homo sapiens, Harmonizome dataset Pathway Commons Protein-Protein Interactions

mannose receptor, C type 1. The recognition of complex carbohydrate structures on glycoproteins is an important part of several biological processes, including cell-cell recognition, serum glycoprotein turnover, and neutralization of pathogens. The protein encoded by this gene is a type I membrane receptor that mediates the endocytosis of glycoproteins by macrophages. The protein has been shown to bind high-mannose structures on the surface of potentially pathogenic viruses, bacteria, and fungi so that they can be neutralized by phagocytic engulfment.[provided by RefSeq, Apr 2011] (NCBI Entrez Gene Database, 4360)

Link: http://www.ncbi.nlm.nih.gov/gene/4360
Set type: interacting protein
Association: protein-protein associations from low-throughput or high-throughput protein-protein interaction data
Measurement: association by data aggregation

Genes (3):
- ATP4A (ATPase H+/K+ transporting subunit alpha)
- CHEK2 (checkpoint kinase 2)
- UBC (ubiquitin C)
